Organism: Homo sapiens
Source: Enrichr library huMAP
Set type: proteins that physically interact with the named protein or belong to its complex
Resource: http://proteincomplexes.org/

Genes (13):
PRP4K, KLHL8, SNRPG, ACIN1, RBM39, SRSF5, SRSF3, SRSF4, SRSF7, LUC7L, SRSF2, SRSF11, LUC7L3

Set: SNRNP70
